Gene set: Psub1(WBbt:0006874)
Species: Caenorhabditis elegans
Database: WormEnrichr library Anatomic Associations WormBase 2018
Set type: genes associated with an anatomical structure

Genes (24):
mes-3, neg-1, spn-4, hcp-1, ooc-5, plp-1, inx-3, par-6, sun-1, dnc-1, pie-1, cyb-3, wrm-1, ftt-2, klp-16, scc-1, oma-1, mrg-1, oma-2, hlh-2, nhr-2, gpa-16, nos-3, par-3
